zolmitriptan
Homo sapiens, DSigDB

Evidence: PubChem bioassay activity

Targets (5):
- HTR1B (5-hydroxytryptamine receptor 1B)
- HTR1F (5-hydroxytryptamine receptor 1F)
- HTR1A (5-hydroxytryptamine receptor 1A)
- HTR1E (5-hydroxytryptamine receptor 1E)
- HTR1D (5-hydroxytryptamine receptor 1D)
